# negative regulation of male gonad development

Organism: Macaca mulatta
Source: Gene Ontology annotations
Aspect: biological process
Evidence codes: IEA electronic annotation

Any process that stops, prevents, or reduces the frequency, rate or extent of male gonad development.

Genes annotated directly (1):
- WNT4 (Wnt family member 4): involved in, IEA

Identifier: GO:2000019
Synonyms: negative regulation of testicular development; negative regulation of testis development
Parent terms: is a negative regulation of gonad development; is a regulation of male gonad development
Regulates: negatively regulates male gonad development
